Galabiosylceramide (d18:1/26:1(17Z))
Homo sapiens, Harmonizome dataset HMDB Metabolites of Enzymes

Link: http://www.hmdb.ca/metabolites/HMDB04838
Set type: metabolite
Association: protein-metabolite associations by manual literature curation
Measurement: association by literature curation

Genes (59):
CD1A PIGM SMPD2 GALC ABCA7 PIGB CD1B PIGF PIGN LBP GLTPD2 CD1E CERS5 PIGL ENPP7 PIGH PIGV ASAH2 PLEKHA8P1 GBGT1 PIGA B3GNT5 PIGT ACER2 B3GALT5
GAL3ST1 PLEKHA8 UGCG GLTP PIGZ ACER1 PIGW CD1C PIGG PIGY PIGQ CERS1 GM2A NPC2 PIGX PIGS PIGO CPTP PIGC GBA2 PIGP CD1D PIGK GPAA1 PIGU
SMPD4 GLA ASAH1 SMPD3 GBA1 CERT1 KLRB1 SMPD1 ASAH2B
